Organism: Homo sapiens
Source: ChEA3 tissue library, all tissues
Content: genes co-expressed with the factor in samples of this tissue

Co-expressed genes (300):
PRAMEF4, MBD3L2, PRAMEF5, MBD3L3, PRAMEF25, PRAMEF11, ZSCAN5B, PRAMEF14, PRAMEF22, DUXA, PRAMEF15, LEUTX, CTB-25J19.1, HNRNPCL2, HNRNPCL1, PRAMEF6, HNRNPCL4, TPRX1, FOXR1, MRPS12, PRAMEF19, ZSCAN4, PRSS58, PRAMEF18, PRAMEF17,
RP11-88I21.1, SRM, PRAMEF9, KLF17, KHDC3L, KHDC1P1, CHCHD10, HSPBP1, RP11-321E2.13, KHDC1L, RP11-554D14.4, CLPP, FAM151A, AURKAIP1, ZNF679, PRAMEF20, RPL27, PRAMEF27, WDR18, HMX1, MRPL4, HDGFL1, SYNGR2, MYBL2, ZNF280A,
PSENEN, C1DP4, CDC34, DPPA5, PPP1R35, CYREN, UNC93B1, IL17B, COMTD1, TMEM120A, DCXR, KLRG2, DDX54, RP11-432M8.17, ISL2, BIK, TRIM53BP, TTC24, LRRC61, ARGFX, RPL10, PRAMEF12, KLF16, IRF8, SPOUT1,
LYG1, FDX1P1, RP11-265D19.6, ALPG, TAS1R1, ANGPTL6, RFPL4A, GATD3, TBX1, RP11-673E1.3, PCBP1, ZNF735, SSU72L2, GIP, PPAN, H2AX, PRAMEF1, CSK, ZNF598, MRPL12, CDT1, FRAT2, CD79A, THAP7, SH2B2,
RPL28, OXT, XXBAC-BPG246D15.9, DDX49, CCNE1, DDX28, TXK, SIVA1, NAP1L4P1, SHKBP1, DDX39A, RPL36, PLD4, RRP7A, RBM42, TWF2, STRA13, DNPH1, ZNF581, SSU72L5, TMEM250, SNAPC2, PPAN-P2RY11, RNF2P1, FCER2,
SNRPB, ZNF593, B3GNT2, RPUSD1, RPL18, PABPN1L, POP7, CD19, SF3A2, ADCK2, TNFRSF13B, ARMC6, BAK1, PIK3R6, PRMT2IP, UBALD2, NSUN5, C1DP2, ZNF723, GPATCH3, TAF10, MCM5, CCDC86, RPL29, TRIP6,
GRK6, AC026348.1, FKBPL, NME3, PPIAP23, TBL3, YRDC, TNFSF9, CLN6, SLX1A, RPS9, TRIM75, TRABD, CARD19, RP11-490H24.5, CD74, RP11-330H6.5, RHEBL1, CH507-9B2.1, HSD17B10, H3P4, HNRNPCL3, POLRMT, TOMM40, RNF126,
RBBP4P4, REXO4, RPS5, TNFRSF8, WDR5, BYSL, PRELID1, NOB1, SERTAD3, UBXN1, TOP1MT, WNT10A, CYBA, ALDH16A1, SPMIP9, TFEB, NDUFAF8, IMPDH1, BRDT, EIF3G, CD70, SSX4, SSX4B, ZP4, EBI3,
HMX3, CTU1, ELP5, TMUB1, MRPS34, LHB, POLR2E, CCNQ, LSP1, MSRA, RP11-277P12.6, FBL, HLA-DQB1, ISOC2, H2BC12, RPL8, PDCD2L, NELFB, PRKD2, UBL7, CTDNEP1, GALK1, BAX, RRP9, NPM3,
C19orf47, TRIM53AP, IRF5, RBM14, DPRX, SSNA1, PTPN6, C1QBP, RPL23A, EOLA2, DCAF15, MCM3, TACC3, SNRPA, WDR46, F8A2, NCLN, KIR2DL4, RPS10, POLR2F, PRR14, CD320, SMPD4, PSPC1, LYPD4,
NT5C, TRIM43B, FAU, ZNF784, NAA10, CCDC106, AC005682.6, NKX2-8, HIGD2A, ACTL8, HPS6, HLA-DRB1, GAL, PKD1L3, ST6GALNAC4, WDR4, OAZ1, IRF7, MTMR14, CCDC97, ZNF787, C19orf53, OR8G5, GFER, A4GALT,
MIF, PLP2, PYCR2, LMAN2, UTS2R, RRS1, PRR13, DPPA2, IMP3, CYC1, RPS6KA1, GPX1, CENPA, PRPF19, RPLP2, AC087650.1, GADD45GIP1, SF3B4, PRMT7, OVCA2, DHX37, OOEP, NME2, MRPL41, CORO1A

Transcription factor: ZNF296 (zinc finger protein 296)
